# Six4 (sine oculis-related homeobox 4)

Organism: Mus musculus
Source: TransmiR v3, ChIP-seq

Level 1: binding at a predicted promoter (23):
- mmu-mir-101c
- mmu-mir-103-1
- mmu-mir-106b
- mmu-mir-12188
- mmu-mir-138-2
- mmu-mir-1893
- mmu-mir-1907
- mmu-mir-1933
- mmu-mir-1945
- mmu-mir-25
- mmu-mir-350
- mmu-mir-3535
- mmu-mir-5119
- mmu-mir-6236
- mmu-mir-688
- mmu-mir-6917
- mmu-mir-6951
- mmu-mir-6994
- mmu-mir-7025
- mmu-mir-7065
- mmu-mir-7666
- mmu-mir-8109
- mmu-mir-93

Level 2: binding at a promoter supported by high-throughput data (51):
mmu-let-7a-1 mmu-let-7d mmu-let-7f-1 mmu-let-7f-2 mmu-mir-186 mmu-mir-1931 mmu-mir-1960 mmu-mir-207 mmu-mir-29b-2 mmu-mir-29c mmu-mir-3075 mmu-mir-3077 mmu-mir-30c-1 mmu-mir-30d mmu-mir-30e mmu-mir-3113 mmu-mir-5122 mmu-mir-5123 mmu-mir-5133 mmu-mir-5619 mmu-mir-5623 mmu-mir-6418 mmu-mir-652 mmu-mir-6541 mmu-mir-6898
mmu-mir-6905 mmu-mir-6943 mmu-mir-6955 mmu-mir-6958 mmu-mir-6964 mmu-mir-6966 mmu-mir-6967-1 mmu-mir-697 mmu-mir-6979 mmu-mir-6984 mmu-mir-7013 mmu-mir-7015 mmu-mir-7037 mmu-mir-7075 mmu-mir-709 mmu-mir-7090 mmu-mir-719 mmu-mir-7225 mmu-mir-7237 mmu-mir-7648 mmu-mir-7661 mmu-mir-7665 mmu-mir-7a-1 mmu-mir-8097 mmu-mir-8098
mmu-mir-98
